# centronuclear myopathy 2

Organism: Rattus norvegicus
Source: Rat Genome Database disease ontology annotations
Evidence codes: ISO sequence orthology

An autosomal recessive centronuclear myopathy that has material basis in homozygous or compound heterozygous mutation in BIN1 on 2q14.3.

Genes annotated directly (3):
- Bin1 (bridging integrator 1): ISO from OMIM; ISO from ClinVar PMID:16199547
- Capn3 (calpain 3): ISO from ClinVar PMID:18414213
- Flna (filamin A): ISO from ClinVar PMID:25741868

Identifier: DOID:0111220
Synonyms: autosomal recessive centronuclear myopathy 2; BIN1-RELATED CONDITION; CNM2
Parent terms: is a autosomal recessive centronuclear myopathy; is a congenital structural myopathy
